# UGT2B7

Organism: Homo sapiens
Source: miEAA, miRTarBase mature

microRNAs (1):
- hsa-miR-216b-5p
